# PD226159

Organism: Homo sapiens
Source: Probes & Drugs

Targets (4):
- ALDH1A1 (aldehyde dehydrogenase 1 family member A1): biochemical pActivity 4.55
- HTT (huntingtin): biochemical pActivity 4.95
- LMNA (lamin A/C): biochemical pActivity 7.15
- MAPT (microtubule associated protein tau): biochemical pActivity 4.95
